# Peripheral demyelinating neuropathy

Organism: Homo sapiens
Source: DisGeNET, all sources
Class: Disease or Syndrome

Score 0.3 or more (2):
- SOX10 (SRY-box transcription factor 10)
- ABHD12 (abhydrolase domain containing 12, lysophospholipase)

Score 0.1 to 0.3 (42):
PRX, FGD4, MT-ATP6, POLG, ACO2, ADAR, TYMP, ERCC2, ERCC3, ERCC4, ERCC5, GJB1, HARS1, MECP2, MPZ, MT-ND1, MT-ND2, MT-ND3, MT-ND4, MT-ND5, MT-ND6, MT-TK, MT-TL1, MT-TV, MT-TW,
PMP22, POLR2F, DNAJC3, RFC1, BAG3, RNASEH2A, AFG3L2, TREX1, ZFYVE26, SAMHD1, SACS, RRM2B, SPTBN4, IFIH1, RNASEH2B, RNASEH2C, RNF168

Score below 0.1, mostly text-mined (51):
- RNMT (RNA guanine-7 methyltransferase)
- MTMR2 (myotubularin related protein 2)
- EGR2 (early growth response 2)
- SH3TC2 (SH3 domain and tetratricopeptide repeats 2)
- LITAF (lipopolysaccharide induced TNF factor)
- NDRG1 (N-myc downstream regulated 1)
- GDAP1 (ganglioside induced differentiation associated protein 1)
- MAG (myelin associated glycoprotein)
- SURF1 (SURF1 cytochrome c oxidase assembly factor)
- SCARB2 (scavenger receptor class B member 2)
- NEFL (neurofilament light chain)
- PRNP (prion protein (Kanno blood group))
- PXMP2 (peroxisomal membrane protein 2)
- SMN1 (survival of motor neuron 1, telomeric)
- FIG4 (FIG4 phosphoinositide 5-phosphatase)
- NFASC (neurofascin)
- SBF2 (SET binding factor 2)
- ARSA (arylsulfatase A)
- MS4A1 (membrane spanning 4-domains A1)
- CD59 (CD59 molecule (CD59 blood group))
- DMD (dystrophin)
- DSP (desmoplakin)
- EGFR (epidermal growth factor receptor)
- ERBB2 (erb-b2 receptor tyrosine kinase 2)
- ERBB3 (erb-b2 receptor tyrosine kinase 3)
- NRG1 (neuregulin 1)
- HSPA4 (heat shock protein family A (Hsp70) member 4)
- IDH1 (isocitrate dehydrogenase (NADP(+)) 1)
- IDH2 (isocitrate dehydrogenase (NADP(+)) 2)
- IFNG (interferon gamma)
- CXCL10 (C-X-C motif chemokine ligand 10)
- PLP1 (proteolipid protein 1)
- PRKCA (protein kinase C alpha)
- PRKCB (protein kinase C beta)
- PTGS2 (prostaglandin-endoperoxide synthase 2)
- PTHLH (parathyroid hormone like hormone)
- SMN2 (survival of motor neuron 2, centromeric)
- TTR (transthyretin)
- EZR (ezrin)
- CNTNAP1 (contactin associated protein 1)
- MPZL1 (myelin protein zero like 1)
- CTDP1 (CTD phosphatase 1)
- MYOM2 (myomesin 2)
- FBLN5 (fibulin 5)
- CXCL13 (C-X-C motif chemokine ligand 13)
- PRDX5 (peroxiredoxin 5)
- PLLP (plasmolipin)
- KRT20 (keratin 20)
- PDXP (pyridoxal phosphatase)
- PRRT2 (proline rich transmembrane protein 2)
- EPGN (epithelial mitogen)

UMLS: C0270922
